# negative regulation of neuromuscular junction development

Organism: Mus musculus
Source: Gene Ontology annotations
Aspect: biological process
Evidence codes: ISO sequence orthology

Any process that stops, prevents or reduces the frequency, rate or extent of neuromuscular junction development.

Genes annotated directly (1):
- Ptn (pleiotrophin): involved in, ISO

Further genes annotated to more specific terms (1):
Gsk3b

Identifier: GO:1904397
Synonyms: down regulation of neuromuscular junction development; down regulation of neuromuscular junction organization; down-regulation of neuromuscular junction development; down-regulation of neuromuscular junction organization; downregulation of neuromuscular junction development; downregulation of neuromuscular junction organization
Parent terms: is a regulation of neuromuscular junction development; is a negative regulation of synapse organization
Regulates: negatively regulates neuromuscular junction development
Child terms with annotated genes: negative regulation of synaptic assembly at neuromuscular junction (1)
